Organism: Arabidopsis thaliana
Source: Gene Ontology annotations
Aspect: biological process
Evidence codes: IBA biological aspect of ancestor; IDA direct assay; IEA electronic annotation

Genes annotated directly (2):
- CXXS1 (C-terminal cysteine residue is changed to a serine 1): involved in, IDA PMID:18384502
- CXXS2 (C-terminal cysteine residue is changed to a serine 2): involved in, IDA PMID:18384502

Genes annotated directly: involved in, IBA (21):
AT2G22360, AT3G09440, AT5G18140, AT5G59610, ATJ1, BIP1, BIP2, BIP3, cpHsc70-1, cpHsc70-2, ERD2, GFA2, HSC70-1, HSP70, Hsp70-2, Hsp70b, HSP70T-2, J2, J3, mtHsc70-1, MTHSC70-2

Genes annotated directly: involved in, IEA (11):
- CLPB3 (casein lytic proteinase B3)
- CLPB4 (casein lytic proteinase B4)
- CPN60A (chaperonin-60alpha)
- Cpn60alpha2 (TCP-1/cpn60 chaperonin family protein)
- CPN60B (chaperonin 60 beta)
- Cpn60beta2 (TCP-1/cpn60 chaperonin family protein)
- Cpn60beta3 (TCP-1/cpn60 chaperonin family protein)
- Cpn60beta4 (TCP-1/cpn60 chaperonin family protein)
- HSP60 (heat shock protein 60)
- HSP60-2 (heat shock protein 60-2)
- HSP60-3A (heat shock protein 60-3A)

GO term: protein refolding
The process carried out by a cell that restores the biological activity of an unfolded or misfolded protein, using helper proteins such as chaperones.
Identifier: GO:0042026
Parent terms: is a protein folding
